KLHDC4 (Homo sapiens): relations recorded in curated interaction databases

KLHDC4 interacts with AHR (BioGRID) [PMID 33961781]; CASP6 (IntAct) [PMID 32814053]; CEP76 (IntAct/BioGRID) [PMID 25416956]; CES2 (BioGRID) [PMID 33961781]; CROT (IntAct/BioGRID) [PMID 26186194, 28514442, 33961781]; FAF1 (BioGRID) [PMID 35831314]; HERC2 (BioGRID) [PMID 29511261]; HNRNPH1 (BioGRID) [PMID 26760575]; HSP90AB1 (BioGRID) [PMID 35831314]; HSPA5 (IntAct/BioGRID) [PMID 30021884]; KDM1A (IntAct/BioGRID) [PMID 23455924]; LAMP2 (IntAct) [PMID 32814053]; LARP7 (BioGRID) [PMID 35831314]; LMBR1L (BioGRID) [PMID 31073040]; MFHAS1 (IntAct/BioGRID) [PMID 29513927]; MOV10 (BioGRID) [PMID 22658674]; NCL (IntAct/BioGRID) [PMID 30021884]; NXF1 (BioGRID) [PMID 22658674]; PMAIP1 (BioGRID) [PMID 32913203]; PRKN (BioGRID) [PMID 35509820]; PRPF40A (IntAct) [PMID 32814053]; PSMD2 (BioGRID) [PMID 35831314]; RAN (IntAct) [PMID 32814053]; RPS19 (BioGRID) [PMID 26344197]; SHMT2 (BioGRID) [PMID 22658674].
KLHDC4 interacts with SUV39H1 (IntAct/BioGRID) [PMID 23455924]; SUV39H2 (IntAct/BioGRID) [PMID 23455924]; TERF1 (IntAct/BioGRID) [PMID 21044950]; TRIM55 (BioGRID) [PMID 31391242]; TRIM63 (BioGRID) [PMID 31391242]; TRIM67 (BioGRID) [PMID 36215168]; UBR5 (BioGRID) [PMID 31365120]; ZRANB1 (BioGRID) [PMID 35944360].